Organism: Homo sapiens
Source: Harmonizome dataset GO Biological Process Annotations 2023
Set type: biological process
Association: gene-biological process associations from curated gene annotations
Measurement: association by literature curation

Genes (173):
CD84 CLDN1 SELE CD164 PCDHB5 PTPRD MYOT CDH13 IGSF9 CBLN1 ADGRL3 CEACAM6 ADGRL1 REG3A ROBO3 LRFN5 ITGAM TGFBR2 CDH5 CNTN4 PCDHB10 JAML CLDN17 DSG2 CDH23
CEACAM1 SELL ITGB1 IGSF11 CLDN9 TENM3 CLDN14 CD177 TENM2 ROBO4 CADM4 FLRT3 PTPRT CRTAM CLDN16 PCDHGB4 PLXNB3 CDH12 CLDN12 PVR PALLD TGFB2 PSG5 NECTIN1 PTK7
UMOD PCDHB14 CADM1 ROBO1 AMIGO3 CLDN2 ITGB2 DSG1 GPC4 CDH7 CDH6 PCDHA7 PECAM1 LRRC4B TENM1 CLDN20 ESAM VCAM1 FGFRL1 EMB CD209 KIRREL3 CRB2 IL1RAPL1 CDH17
CDH11 PCDHB13 CLDN8 CXADR NPTN NEXN PCDHB11 PCDHB2 GRID2 DSCAML1 PTPRS PLXNB2 NTNG1 CLDN6 ROBO2 MPZ ACVR1 DSCAM CLDN23 CLDN5 ICAM1 MPZL2 TRO LRRC4C CDH2
CLDN4 HMCN2 SLITRK2 GATA5 CDH10 PCDHGC3 AMIGO1 MYPN FAT2 MAG NECTIN3 NLGN1 CDH22 PCDHB4 CNTN2 CELSR2 SDK2 CDH3 L1CAM PCDHB16 SCARF2 PCDHB3 CLDN22 CDH9 PCDHB9
MMP24 ALCAM UNC5D CDH26 FAT4 AMIGO2 CD6 SELP CDH1 PTPRM CRB1 PSG9 NECTIN2 SCARF1 PKD1 SLITRK1 PTPRF HMCN1 CDH15 PSG2 CLDN7 ATP2C1 CEACAM5 SDK1 CDH18
CDH8 LRRC4 NECTIN4 CEACAM19 CDH4 SLITRK3 IGSF21 LRFN4 CLDN11 DCHS1 CADM3 TENM4 LGALS7 PCDHB6 ITGAL CLDN18 CLDN10 CADM2 CDHR3 CNTN6 CLDN19 CEACAM8 CLDN15

Set: cell-cell adhesion via plasma-membrane adhesion molecules
The attachment of one cell to another cell via adhesion molecules that are at least partially embedded in the cell membrane. (Gene Ontology, GO_0098742)
Link: http://amigo.geneontology.org/amigo/term/GO_0098742
